# NOZ

Organism: Homo sapiens
Source: Harmonizome dataset DepMap CRISPR Gene Dependency
Set type: cell line
Association: gene-cell line associations by sensitivity of cell line to gene knockdown
Measurement: relative cell proliferation

Gallbladder Adenocarcinoma, NOS cell line (Cancer Dependency Map)

Genes (577):
LMNTD1, NKX2-2, IRAG2, SLC25A32, BCAT1, PCDHA5, PCDHA7, PSG9, TRIM13, PDXK, CCDC159, MNMIP1, SHMT2, KRTAP6-1, ADK, DNAI7, NKX2-4, PCDHA9, PSD2, ADGRE5, PCDHGC4, PURG, CDC42EP3, MTHFD2, CYP4F12,
OR13D1, CLEC17A, CCR2, TPPP, NIPAL4, LRRC8A, FOXC2, RRBP1, CES1, ALG10, SERP2, VN1R4, ANKRD40, CAP2, NLGN1, ZNF276, SLC45A2, PCDHB4, PIP5KL1, ZNF763, RGL3, HACL2, ZNF827, IFNA4, ALKBH8,
EME1, ST6GALNAC4, PCDHB12, ASPHD1, NET1, PLPPR4, PGM5, IFNA21, KLF8, KLHL21, ADAMTS19, FEM1C, DUSP21, OR6B2, ZMPSTE24, RNF113B, CHRFAM7A, ZEB1, TEX29, MTHFD1L, PAX1, PSG6, SCHIP1, FNBP1, FAM161B,
RABEP2, PCDHGA4, KLF10, CYP11B2, EGR1, SNX27, SPATA33, CHSY3, PCDHA13, NPDC1, TAGLN2, PRSS1, FBXO38, GLUL, APRT, DUSP4, ICAM3, CNTNAP3, C2orf80, PCDHA2, TRABD, PCDHB7, PCDHA1, TMEM126A, ZC3H15,
ZNF490, OR13C2, TDG, LRRC7, FBN2, TMEM80, ZMYND15, MTX2, PSG8, CORO7, MAPK12, DOCK6, SLC25A35, DTWD2, JHY, FANK1, ABLIM3, MTR, PKN3, KRT35, AHNAK2, ITGB4, OR7A5, ZNF284, ZCWPW2,
BAX, GARIN3, JDP2, BCAR3, PANK3, DNMT3A, PDZD2, H4C6, FAM120A, ARC, SFI1, ZDHHC11, GFRA3, TMEM276, PROZ, KRTAP4-4, PRR11, CIDEA, CRIP1, TRABD2B, GNPNAT1, TOR1B, UCN2, SRM, PAFAH2,
OR7C1, AXL, SPOCK1, AIP, EFNA5, TNFAIP2, SLC1A1, CHST5, DNAJB1, HEXD, EXD3, PCDHA6, DOCK5, EEF2K, CD58, NANOS3, PDE4A, ZNF460, ZNF627, TPK1, GTPBP3, DNAJC13, PIEZO1, PURA, SH3BP4,
P2RY11, ZNF674, PSG2, BTN2A2, RCE1, MTCH2, JAGN1, REEP2, PER2, XCL1, ZNF839, SELE, TCF7L2, CASP1, ZNF155, MUS81, IQCE, CHST6, SH2D3C, CYP2A13, PCDHAC2, HECTD2, QKI, ZNF787, NSUN6,
ZNF561, SPINK1, FBXW9, FAT2, OR10H5, WDR45B, CD164L2, RAMP2, MCM9, OXCT2, DLAT, GIPC1, ZBED6, ZNF169, PPCDC, TUBB3, RHCE, OR5AC2, OR56B1, UGT1A4, SERPINF1, HLA-C, GOT1, APEX2, ANKRD33B,
RAD51B, SPATA31A3, ZGLP1, CNMD, SCGB3A2, PDLIM5, NCOA5, HPF1, EFCAB7, SHROOM2, PFKFB3, IGFL2, ASB15, EDEM1, FH, PRKN, PDCD6, ELK1, DEPDC1, COL7A1, GNB1, SWI5, ADPRH, KRT6A, USP35,
PCDHB2, CLEC18B, RNF166, XPNPEP1, DCPS, HSPA13, KLF3, ZNF532, C11orf68, OR10H2, FSCN1, FRAT2, CCDC127, KPNA5, KLK9, DOCK9, PLG, ROCK2, FBXL22, GPIHBP1, MR1, COL9A2, CYP4F11, ZNF473, TMEM250,
PTPRK, ZC3H10, UBXN11, TMEM14B, CDC42BPB, DPYSL3, PPM1N, RANBP6, CATSPER2, ITIH6, PGPEP1L, NAA40, GANC, GPC2, FCGR2B, BMPR1A, NFIX, TM4SF4, GPR135, PCDHGA7, NPR3, ZNF646, RCBTB1, TPRG1L, ST6GALNAC2,
CDCA7, HSPB2, TFE3, PRDX3, CYSRT1, ZNF696, ODC1, SMPD4, MACROD2, OR2T29, RAB40B, MUC6, ZNF124, STARD5, UBXN7, HSP90AA1, PRSS3, OR4A5, SORBS2, PLTP, TMUB2, CEP152, C15orf62, BDNF, GATD1,
SLC20A1, GPR149, PYGL, EGFLAM, DDX39A, ICAM5, PKN1, HOGA1, MDH1, C19orf67, DBNL, OR6T1, ADGRA1, RAD23A, FZD2, PRRG2, RAC3, SOHLH1, USP6, DET1, HOXA6, CAMK2A, ZNF222, MUCL3, PCDHB5,
WDR4, NOTCH4, BCAR1, TEAD1, PROB1, DNAH12, IHO1, PRR23C, ASS1, CD84, ARHGAP44, AP2B1, VASP, ANXA5, PCDHGA2, LIMD1, ANAPC7, IFITM2, FAM185A, ZNF189, CPNE7, ODAD3, GPAT2, IFT122, SLC22A13,
CLRN1, OR2W1, BLM, PARD6A, C3orf62, TREML4, ALS2CL, PROSER1, MCRIP1, MDFI, PCDHB8, MTHFS, SOX9, OR7C2, GOLGA8M, ENTPD2, TMEM158, PAEP, FAM131C, RAF1, SHFL, GABRB2, TMED1, PRIMA1, ADAT2,
PAPLN, RAET1G, CYB5R1, ZNF705B, ELMO2, OR10J5, COL1A1, ZNF333, OR1A2, PSME4, CXCL17, OTUD3, HCRTR1, HBD, CEACAM5, RNF10, SLC26A6, DALRD3, SDHA, FOXD2, CEL, DBNDD1, COL2A1, SPATA31A7, OR2A2,
H1-10, RGS6, HOXD8, NAIF1, KHDC1, SEPTIN2, SLC1A5, SHISA5, PCDHAC1, ATP10A, ZNF20, APBA2, KRTAP9-8, GRAMD1B, SOD3, AOC1, CGREF1, TGIF2, LCE4A, UCN, FKBP7, CTAGE1, REXO4, SYT17, DSG2,
ATP1B2, PSPH, PTPN1, TUBA3E, EMSY, SLC16A14, AMMECR1L, HUS1B, SH2B1, ARHGAP39, PITX1, PARP6, MUC20, TENT5C, ARSI, SLC25A52, RFPL3, SGSH, TNS4, HSPB8, BBLN, TMEM62, BANF2, LYPD1, PNMA8A,
HOATZ, PDE4B, FLG, ZNF285, NTPCR, TMEM86B, MARCKS, PIGC, CSF1R, RIN2, NAXD, STK11IP, KCNJ4, CFAP263, SP9, PPP1R13B, PLCB3, LEAP2, S1PR2, CYB561, OR1J1, CYB5R5, FAM43B, TMEM200B, TMCC1,
SH2B3, LIMCH1, TTC7A, CPB1, PIGN, IFNA6, TRERF1, HOXA3, PCDHB10, PGM3, MELK, MMP23B, MRGPRX1, FBXO31, KRT77, DGLUCY, ZNF507, UNC13D, CACNA1I, DCDC2, LOC391003, NTHL1, HECA, SEMA3A, ZBTB39,
DPEP3, CCDC97, NEXMIF, SPNS1, TNFRSF21, ZC3H4, ERCC6L, RPL39L, STOX1, PLA2G12A, CADM4, PCDHGC5, PRSS50, GSTA1, CYSTM1, TIMM8A, PPP3CC, ANTXRL, SH2D7, ZNF468, FXYD2, SPANXN3, LY6H, CXCL6, RUNX3,
NRXN1, MDH2, CR1L, PTDSS1, HADHA, PDGFB, OR10K2, MYF6, KRTAP10-1, FIBIN, PCDHB13, PRR14, PSG4, ACTN1, OR2M3, PTHLH, ITGAD, OR2T8, ZNF697, CEPT1, TMEM221, OR2S2, RPIA, ATIC, GABRA1,
MGAT5B, WDR86

Link: https://depmap.org/portal/cell_line/ACH-001607
